Interstitial fibroblast of distal circular smooth muscle, urethra female
Homo sapiens, Human Reference Atlas ASCT+B tables

Located in: urethra smooth muscle layer
Organ: urethra female

Gene markers (3):
PDGFRA, PLD5, SCN7A
